Cell type: Macrophage, Blood vessel
Species: Mus musculus
Database: CellMarker 2.0
Cell Ontology: CL:0000235
Papers: RIP1 kinase mediates angiogenesis by modulating macrophages in experimental neovascularization. Proceedings of the National Academy of Sciences of the United States of America 2019 (PMID 31685620) | Cholesterol-Induced Phenotypic Modulation of Smooth Muscle Cells to Macrophage/Fibroblast-like Cells Is Driven by an Unfolded Protein Response. Arteriosclerosis, thrombosis, and vascular biology 2020 (PMID 33028096) | Inhibition of macrophage proliferation dominates plaque regression in response to cholesterol lowering. Basic research in cardiology 2020 (PMID 33296022) | Efficacy and limitations of senolysis in atherosclerosis. Cardiovascular research 2021 (PMID 34142149) | Cardiovasc Res. Cardiovascular research 2021 (PMID 34478521) | miR-195-3p alleviates homocysteine-mediated atherosclerosis by targeting IL-31 through its epigenetics modifications. Aging cell 2021 (PMID 34592792) | Single-cell RNA sequencing reveals B cell-T cell interactions in vascular adventitia of hyperhomocysteinemia-accelerated atherosclerosis. Protein & cell 2022 (PMID 35175542) | A spatially restricted fibrotic niche in pulmonary fibrosis is sustained by M-CSF/M-CSFR signalling in monocyte-derived alveolar macrophages. The European respiratory journal 2019 (PMID 31601718)
Tissue: Blood vessel
Condition: normal

Marker genes (11):
- Actg2 (actin, gamma 2, smooth muscle, enteric): reported as ACTA3; experiment (PMID 34478521)
- Adgre1 (adhesion G protein-coupled receptor E1): experiment (PMID 35175542)
- Aif1 (allograft inflammatory factor 1): experiment (PMID 34478521)
- Cd68 (CD68 antigen): experiment (PMID 34142149)
- Csf1r (colony stimulating factor 1 receptor): experiment (PMID 34478521)
- Iba1 (induction of brown adipocytes 1): experiment (PMID 31685620)
- Lgals3 (lectin, galactose binding, soluble 3): experiment (PMID 33028096, 33296022)
- Lyve1 (lymphatic vessel endothelial hyaluronan receptor 1): review (PMID 31601718)
- MOMA-2: experiment (PMID 34592792)
- Mrc1 (mannose receptor, C type 1): experiment (PMID 35175542)
- Retnla (resistin like alpha): experiment (PMID 35175542)
